mir144
Homo sapiens, Harmonizome dataset GeneRIF Biological Term Annotations

Set type: biological term
Association: gene-biological term associations from literature-supported statements describing functions of genes
Measurement: association by literature curation

Genes (11):
ABCA1, ADAM10, EZH2, JUN, MIR141, MIR144, MIR29A, MTOR, NR1H4, RAB14, ZFX
